microRNA set: SIT1
Species: Homo sapiens
Database: miEAA, miRTarBase mature

microRNAs (56):
- hsa-miR-4745-5p
- hsa-miR-7109-3p
- hsa-miR-6779-5p
- hsa-miR-24-3p
- hsa-miR-3689c
- hsa-miR-6791-3p
- hsa-miR-1202
- hsa-miR-30b-3p
- hsa-miR-7106-5p
- hsa-miR-5193
- hsa-miR-1273h-5p
- hsa-miR-1233-5p
- hsa-miR-6778-3p
- hsa-miR-4685-5p
- hsa-miR-6780a-5p
- hsa-miR-6514-3p
- hsa-miR-4691-5p
- hsa-miR-4284
- hsa-miR-4667-3p
- hsa-miR-6883-5p
- hsa-miR-1470
- hsa-miR-6829-3p
- hsa-miR-887-5p
- hsa-miR-6847-3p
- hsa-miR-6792-3p
- hsa-miR-383-3p
- hsa-miR-6513-5p
- hsa-miR-30c-1-3p
- hsa-miR-4755-3p
- hsa-miR-758-3p
- hsa-miR-125a-3p
- hsa-miR-6799-5p
- hsa-miR-5186
- hsa-miR-3972
- hsa-miR-6837-5p
- hsa-miR-3122
- hsa-miR-6785-5p
- hsa-miR-3689a-3p
- hsa-miR-4481
- hsa-miR-149-3p
- hsa-miR-214-5p
- hsa-miR-7113-5p
- hsa-miR-4728-5p
- hsa-miR-6788-5p
- hsa-miR-3145-5p
- hsa-miR-6778-5p
- hsa-miR-30c-2-3p
- hsa-miR-3913-5p
- hsa-miR-6811-3p
- hsa-miR-450a-1-3p
- hsa-miR-3689b-3p
- hsa-miR-1281
- hsa-miR-7977
- hsa-miR-5006-5p
- hsa-miR-4469
- hsa-miR-759
